# PMC10291750-12967 2023 4242 MOESM1 ESM.pdf-0-FGFR1 FGFR1

Organism: Homo sapiens
Source: Enrichr library Rummagene kinases
Set type: gene sets mined from supplementary tables of open-access papers
Resource: https://rummagene.com/

Genes (27):
- FGFR2 (fibroblast growth factor receptor 2)
- FGFR3 (fibroblast growth factor receptor 3)
- FGFR4 (fibroblast growth factor receptor 4)
- FOXA1 (forkhead box A1)
- IGF1 (insulin like growth factor 1)
- IL12B (interleukin 12B)
- IL15 (interleukin 15)
- IL23A (interleukin 23 subunit alpha)
- IL4 (interleukin 4)
- IL6 (interleukin 6)
- JAK2 (Janus kinase 2)
- KRAS (KRas proto-oncogene, GTPase)
- KRT14 (keratin 14)
- KRT17 (keratin 17)
- KRT19 (keratin 19)
- MAP2K1 (mitogen-activated protein kinase kinase 1)
- MAP2K7 (mitogen-activated protein kinase kinase 7)
- MAP3K1 (mitogen-activated protein kinase kinase kinase 1)
- MET (MET proto-oncogene, receptor tyrosine kinase)
- MKI67 (marker of proliferation Ki-67)
- MTOR (mechanistic target of rapamycin kinase)
- NANOG (Nanog homeobox)
- NANOGP1 (Nanog homeobox pseudogene 1)
- NANOGP8 (Nanog homeobox retrogene P8)
- NF1 (neurofibromin 1)
- NOTCH1 (notch receptor 1)
- NOTCH4 (notch receptor 4)

Study: PMC10291750
